# protein ubiquitination

Organism: Macaca mulatta
Source: Gene Ontology annotations
Aspect: biological process
Evidence codes: IBA biological aspect of ancestor; IEA electronic annotation

The process in which one or more ubiquitin groups are added to a protein.

Genes annotated directly: involved in, IEA (444):
MARCHF9, DCAF11, TRIM68, RNF4, RNF19A, SHPRH, KLHL20, HUWE1, LNX2, LOC106995677, MARCHF8, UBA7, ASB13, TOPORS, RNF150, GAN, FBXO11, MKRN3, TRIM32, TRIM34, BIRC7, RNF40, PJA1, FBXO48, RNF149,
RNFT2, FBXO17, NCCRP1, LOC718749, ENC1, TRIM21, DCAF17, LONRF2, KLHL8, SIRT1, KLHL7, DTX3, LOC723030, RNF10, MARCHF1, TRIM56, TRIM22, HERC1, ANKIB1, MARCHF6, RFWD3, MAEA, TRIM27, SYVN1, LTN1,
AGTPBP1, TRIP12, CBL, LONRF1, F6YCJ6, FBH1, UBE2G1, UBE3D, RNF216, FBXL20, RAB40A, TRIM41, KCMF1, TRIM50, RNF169, SOCS2, NEURL1B, BIRC2, RNF121, ZNFX1, PIAS4, TRIM65, MYLIP, SKP1, RNF113B,
NOSIP, A0A1D5QFT2, ATG3, RC3H1, RNF128, TRIM13, CUL9, TRIM5, TMEM129, KLHL13, RGS22, TRAF7, ARK2N, RAD18, SPRYD4, AMFR, RNF2, TRIM54, UBE2Q2, CUL7, TRIM16, TRIM33, RBCK1, BTRC, UBOX5,
TRIM24, TRIML1, ANAPC2, RNF123, E4F1, RNF34, TRIM44, RAB40C, USP10, UBE2D2, KLHL18, KLHL17, MDM4, ITCH, PEX10, PRPF19, PELI2, RNF5, DDB1, G2E3, RNF166, KLHL9, TRIM59, RNF217, SMURF1,
DTX3L, MID2, RING1, RNF112, KLHL22, FBXO5, WSB2, ELOC, ASB16, ABCB11, HECW2, NSMCE1, WWP2, ASB12, KEAP1, UBE2R2, ANAPC4, RNF39, FBXO7, MDM2, SOCS5, LTBP2, RNF175, A0A1D5R1M9, F7H1L5,
ASB1, FBXO45, TRIM7, DZIP3, SH3RF3, RAB40B, LOC693908, TRIM72, WDSUB1, KLHL41, CUL2, NEUROD2, NEDD4L, VHL, LOC698056, RNF144A, LIMK2, ARRB2, KCTD11, HECTD3, ASB10, RNF145, KCTD21, RNF8, RNF185,
RNF181, TRIM17, LOC693602, MUL1, LONRF3, RNF139, DCAF13, TRPC4AP, ARRB1, LOC693283, RNF130, DTX2, F6Y253, UBE2L3, SPSB1, PPP1R11, RNF111, MARCHF11, TRAF6, BTN2A2, DCAF1, UBE2U, ANKRD9, DTX1, ARRDC4,
CBLB, KLHL2, RNF43, PINK1, UBR4, RMND5A, SIAH2, RSPRY1, NEDD4, TTC3, GID4, WWP1, TRIM28, BSPRY, RNF167, PRKN, SPSB3, SPSB2, ERCC8, BRCA1, LNX1, SMURF2, RNF122, IRF2BPL, HACE1,
LOC716637, TRIM66, SH3RF1, MARCHF4, LOC705507, ASB17, UBE2G2, ZNRF2, OS9, LOC114675552, CBLC, RNF146, TRIM2, VPS18, TULP4, KLHL15, DTX4, C9H10orf90, SOCS1, PPIL2, RNF25, FBXO6, RBBP6, RNF215, FANCL,
FBXL15, BTNL8, RNF31, UBE2O, LOC703832, RNF126, TRAF3IP2, LOC106996466, UBE2C, ZNRF4, FBXO31, FBXO4, TRIM52, BIRC6, CHFR, XIAP, CISH, SOCS7, CCNB1IP1, NEURL2, RPP21, TRIM8, ARIH1, TRIM11, SPSB4,
TRIM4, TRIM37, HECW1, TRIM23, UBE4B, CUL1, NFE2L2, A0A1D5R592, MYCBP2, PELI3, UBE2H, TMEM131L, VCPIP1, RNF113A, STUB1, RNF20, CNOT4, RHOBTB2, COP1, TRIM38, CRBN, TRIM45, SDE2, LOC697527, MID1,
PHF7, RNF125, TRIML2, TRAF3, RNF24, ARRDC1, SOCS6, TRIM39, UBE2T, ASB14, PJA2, SOCS3, RNF41, ZFP91, RNF135, UBE2Q1, TRIM47, TRIM60, LRSAM1, KLHL3, HECTD1, KLHL25, TRIM35, TRIM26, CCNF,
FSD1L, RFPL1, SHARPIN, UBAC1, RNF144B, NUB1, RNF157, FBXL17, HERC2, LZTR1, NEURL1, FBXW5, RNF11, UBE2QL1, TRIM6, TRIM55, MGRN1, ASB7, PCMTD1, ARIH2, MEFV, TRIM3, AREL1, SIAH3, NEURL4,
TRIM63, BTN1A1, BIRC3, SOCS4, RNF13, MARCHF7, ASB15, RACK1, TRAF5, TRAF4, PELI1, BARD1, UVSSA, A0A5F7ZAM3, RNF214, FBXO40, SIAH1, RMND5B, NEURL3, FBXL5, RC3H2, HECTD4, FBXO44, ASB4, UBE2J2,
WDR24, FSD2, BTN3A3, PPP2CA, ZNRF3, RNF151, CDC34, TRIM62, UBE4A, RNFT1, UBE2J1, TRIM14, DCST1, RNF168, TRIM25, MARCHF10, BTN2A1, RNF212B, TRIM15, LOC721718, HLTF, F7EGV7, FBXO9, RAG1, RNF19B,
BFAR, ASB6, SPOP, UBR7, TRIM9, RNF114, RFPL4A, FBXL2, FBXO2, UBE2B, TRIM42, TRIM36, TRIM40, RNF170, SCARF2, UBE2S, ARK2C, VCP, UBE2D3, RNF138, UBE3A, ERMAP, ASB3, ASB2, KLHL21,
UBE2Z, ANAPC5, LOC106993426, TRIM77, FBXO30, WSB1, RNF14, RNF213, ASB8, FBXL7, FBXL3, FBXL21, UBR5, PEX2, ZNRF1, RAB40AL, RNF152, PHRF1, MAGEF1

Genes annotated directly: involved in, IEA; IBA (22):
MKRN1, PDZRN3, FBXO32, RNF103, RNF38, UBR3, HERC4, CUL4A, RCHY1, CBLL1, RNF7, UBR1, ANAPC11, HERC6, UBA6, CUL4B, MSL2, UHRF2, BRAP, DCAF15, MARCHF2, UBA1

Genes annotated directly: involved in, IBA (25):
- A0A5F7ZP47
- A0A5F7ZZZ8
- A0A5F8AFT0
- CAND2 (cullin associated and neddylation dissociated 2 (putative))
- CDC16 (cell division cycle 16)
- CDC23 (cell division cycle 23)
- CDC27 (cell division cycle 27)
- EIPR1 (EARP complex and GARP complex interacting protein 1)
- KCTD10 (potassium channel tetramerization domain containing 10)
- LOC114669927 (X-linked retinitis pigmentosa GTPase regulator)
- LOC718909 (ribosomal protein S27a)
- MARCHF3 (membrane associated ring-CH-type finger 3)
- MKRN2 (makorin ring finger protein 2)
- RNF183 (ring finger protein 183)
- RNF208 (ring finger protein 208)
- RNF220 (ring finger protein 220)
- RNF223 (ring finger protein 223)
- RNF227 (ring finger protein 227)
- RNF44 (ring finger protein 44)
- RPGR (retinitis pigmentosa GTPase regulator)
- RPS27A (ribosomal protein S27a)
- UBA52 (ubiquitin A-52 residue ribosomal protein fusion product 1)
- UBB (ubiquitin B)
- UBC (ubiquitin C)
- ZNF598 (zinc finger protein 598, E3 ubiquitin ligase)

Genes annotated directly: involved in, IBA; IEA (28):
- ANAPC16 (anaphase promoting complex subunit 16)
- ANAPC7 (anaphase promoting complex subunit 7)
- ASB11 (ankyrin repeat and SOCS box containing 11)
- ASB5 (ankyrin repeat and SOCS box containing 5)
- CAND1 (cullin associated and neddylation dissociated 1)
- CBLL2 (Cbl proto-oncogene like 2)
- CUL3 (cullin 3)
- CUL5 (cullin 5)
- DET1 (DET1 partner of COP1 E3 ubiquitin ligase)
- FBXO25 (F-box protein 25)
- FBXW8 (F-box and WD repeat domain containing 8)
- HERC3 (HECT and RLD domain containing E3 ubiquitin protein ligase 3)
- HERC5 (HECT and RLD domain containing E3 ubiquitin protein ligase 5)
- KCTD13 (potassium channel tetramerization domain containing 13)
- LOC712294
- MIB1 (MIB E3 ubiquitin protein ligase 1)
- MIB2 (MIB E3 ubiquitin protein ligase 2)
- PCNP (PEST proteolytic signal containing nuclear protein)
- RBX1 (ring-box 1)
- RLIM (ring finger protein, LIM domain interacting)
- RNF182 (ring finger protein 182)
- RNF26 (ring finger protein 26)
- RNF6 (ring finger protein 6)
- TNFAIP1 (TNF alpha induced protein 1)
- TRAIP (TRAF interacting protein)
- UBD (ubiquitin D)
- UBR2 (ubiquitin protein ligase E3 component n-recognin 2)
- UHRF1 (ubiquitin like with PHD and ring finger domains 1)

Further genes annotated to more specific terms (72):
RNF187, RNF141, NT5C2, KBTBD8, UBE2E2, TRIM71, A0A5F8A332, TNKS2, TNFAIP3, KLHL42, RUSC1, CDC26, TNKS, UBE2L5, UBE3B, DTL, UBE2D4, ANAPC1, UBE2W, CBFB, A0A5F7ZA02, OBI1, HECTD2, UBE2A, A0A1D5RDZ1,
TAF1, PEX12, ANAPC10, NFX1, RNF180, UBE2N, TRIM58, F7EBI3, RAD51D, UBE2E1, F6S052, RNF115, ANAPC13, CTNNB1, SH3RF2, MARCHF5, AKTIP, FBXO38, ZSWIM2, IFI27, LOC700564, NQO1, KBTBD6, TRIM10, TOPORSL,
RNF186, KLHL12, A0A1D5QFY2, TRIM69, KBTBD7, NHLRC3, UBE2E3, FBXO28, UBE2D1, KBTBD2, UBE2K, FBXW11, RFFL, AMBRA1, UBE3C, UBE2V2, NHLRC1, TRAF2, UBE2L6, UBE2F, DDA1, SKP2

Identifier: GO:0016567
Synonyms: protein ubiquitinylation; protein ubiquitylation
Parent terms: is a protein modification by small protein conjugation
Child terms with annotated genes: protein polyubiquitination (213); protein monoubiquitination (38); protein autoubiquitination (53)
